Organism: Drosophila melanogaster
Source: Alliance of Genome Resources disease annotations
Evidence codes: IEA electronic annotation

Associated genes (1):
- SERCA (Sarco/endoplasmic reticulum Ca(2+)-ATPase): marker via orthology, IEA based on Atp2a2 (Rno)

Disease: euthyroid sick syndrome
Conditions of abnormal THYROID HORMONES release in patients with apparently normal THYROID GLAND during severe systemic illness, physical TRAUMA, and psychiatric disturbances. It can be caused by the loss of endogenous hypothalamic input or by exogenous drug effects. The most common abnormality results in low T3 THYROID HORMONE with progressive decrease in THYROXINE; (T4) and TSH. Elevated T4 with normal T3 may be seen in diseases in which THYROXINE-BINDING GLOBULIN synthesis and release are increased.
Identifier: DOID:2856
Synonyms: euthyroid sick syndromes; High T4 Syndrome; High T4 Syndromes; Low T3 and Low T4 Syndrome; Low T3 High T4 Syndrome; Low T3 Low T4 Syndrome
Parent terms: is a syndrome; is a thyroid gland disease
